Organism: Sus scrofa
Source: Gene Ontology annotations
Aspect: cellular component
Evidence codes: IBA biological aspect of ancestor; IEA electronic annotation

Genes annotated directly (4):
- VPS26A: part of, IBA
- VPS35: part of, IEA
- VPS26B: part of, IBA
- VPS29: part of, IEA

GO term: retromer, cargo-selective complex
The trimeric subcomplex of the retromer, believed to be closely associated with the membrane. This trimeric complex is responsible for recognizing and binding to cargo molecules. The complex comprises three Vps proteins in both yeast and mammalian cells: Vps35p, Vps29p, and Vps26p in yeast, and VPS35, VPS29 and VPS26A or VPS26B in mammals.
Identifier: GO:0030906
Synonyms: cargo-selective retromer subcomplex; retromer complex, inner shell; retromer CSC; retromer, cargo recognition complex; retromer, CRC
Parent terms: is a membrane protein complex; part of retromer complex
